Organism: Gallus gallus
Source: Gene Ontology annotations
Aspect: cellular component
Evidence codes: IEA electronic annotation

Genes annotated directly (1):
- COL20A1: part of, IEA

GO term: collagen type XX trimer
A collagen homotrimer of alpha1(XX) chains.
Identifier: GO:1990319
Parent terms: is a FACIT collagen trimer
